Organism: Bos taurus
Source: Gene Ontology annotations
Aspect: molecular function
Evidence codes: IBA biological aspect of ancestor; IEA electronic annotation

Genes annotated directly (3):
- TOP2B (DNA topoisomerase II beta): enables, IEA
- TOP2A (DNA topoisomerase II alpha): enables, IEA; IBA
- SPO11 (SPO11 initiator of meiotic double strand breaks): enables, IEA

GO term: DNA topoisomerase type II (double strand cut, ATP-hydrolyzing) activity
Catalysis of a DNA topological transformation by transiently cleaving a pair of complementary DNA strands to form a gate through which a second double-stranded DNA segment is passed, after which the severed strands in the first DNA segment are rejoined, driven by ATP hydrolysis. The enzyme changes the linking number in multiples of 2.
Identifier: GO:0003918
Synonyms: DNA topoisomerase type II activity
Parent terms: is a DNA topoisomerase activity; is a ATP-dependent activity, acting on DNA
